US9206139, 4
Homo sapiens, Probes & Drugs

Targets (5):
- MMP1 (matrix metallopeptidase 1): cellular pActivity 4.25
- MMP8 (matrix metallopeptidase 8): cellular pActivity 5.28
- ADAMTS5 (ADAM metallopeptidase with thrombospondin type 1 motif 5): biochemical pActivity 6.84
- MMP12 (matrix metallopeptidase 12): biochemical pActivity 5.47; cellular pActivity 5.47
- ADAMTS4 (ADAM metallopeptidase with thrombospondin type 1 motif 4): biochemical pActivity 7.85
